Organism: Macaca mulatta
Source: Gene Ontology annotations
Aspect: biological process
Evidence codes: IEA electronic annotation

Genes annotated directly (2):
- DEAF1 (DEAF1 transcription factor): involved in, IEA
- GPX1 (glutathione peroxidase 1): involved in, IEA

Further genes annotated to more specific terms (7):
RREB1, BRCA2, ROBO1, ZNF703, KIR2DS4, RTN4, GATA3

GO term: regulation of mammary gland epithelial cell proliferation
Any process that modulates the frequency, rate or extent of mammary gland epithelial cell proliferation.
Identifier: GO:0033599
Parent terms: is a regulation of epithelial cell proliferation
Regulates: regulates mammary gland epithelial cell proliferation
Child terms with annotated genes: negative regulation of mammary gland epithelial cell proliferation (4); positive regulation of mammary gland epithelial cell proliferation (3)
